Organism: Sus scrofa
Source: Gene Ontology annotations
Aspect: biological process
Evidence codes: IEA electronic annotation

Genes annotated directly (1):
- PLXNA3 (plexin A3): involved in, IEA

Further genes annotated to more specific terms (31):
- EFNA5 (ephrin A5)
- SEMA4D (semaphorin 4D)
- NTN1 (netrin 1)
- NRP1 (neuropilin 1)
- GOLGA4 (golgin A4)
- SEMA3A (semaphorin 3A)
- MAP2 (microtubule associated protein 2)
- CDKL3 (cyclin dependent kinase like 3)
- SEMA3G (semaphorin 3G)
- ISLR (immunoglobulin superfamily containing leucine rich repeat)
- VEGFA (vascular endothelial growth factor A)
- SEMA7A (semaphorin 7A)
- RTN4 (reticulon 4)
- RTN4R (reticulon 4 receptor)
- DIP2B (disco interacting protein 2 homolog B)
- TWF2 (twinfilin actin binding protein 2)
- EPHA7 (EPH receptor A7)
- DSCAM (DS cell adhesion molecule)
- MT3 (metallothionein 3)
- ISLR2 (immunoglobulin superfamily containing leucine rich repeat 2)
- POU4F2 (POU class 4 homeobox 2)
- CDH2 (cadherin 2)
- ULK1 (unc-51 like autophagy activating kinase 1)
- VIM (vimentin)
- SIN3A (SIN3 transcription regulator family member A)
- JUP (junction plakoglobin)
- ZFYVE27 (zinc finger FYVE-type containing 27)
- PLXNA4 (plexin A4)
- ABL1 (ABL proto-oncogene 1, non-receptor tyrosine kinase)
- MAP3K13 (mitogen-activated protein kinase kinase kinase 13)
- ULK2 (unc-51 like autophagy activating kinase 2)

GO term: regulation of extent of cell growth
Any process that modulates the extent of cell growth.
Identifier: GO:0061387
Parent terms: is a regulation of cell growth; part of regulation of cell size
Child terms with annotated genes: regulation of axon extension (26); regulation of collateral sprouting (5)
